Organism: Homo sapiens
Source: Harmonizome dataset GAD Gene-Disease Associations
Set type: disease
Association: gene-disease associations curated from genetic association studies
Measurement: genetic association by data aggregation from genome-wide association and other genetic association studies

Genes (64):
ATG16L1, BSN, CASP9, CCL2, CCR2, CCR5, CCR6, CD14, CDKAL1, CSF1R, CYP1A1, DAO, DLG5, EMSY, EPHX1, FASLG, FCGR3A, GSTM1, GSTP1, GSTT1, HLA-B, HLA-DQB1, HLA-DRA, HLA-DRB1, HSPA1B,
HSPA2, ICAM1, ICOSLG, IL10, IL12B, IL16, IL18, IL1R1, IL23R, IL4, IL4R, IRGM, ITLN1, JAK2, LRRK2, LTA, MST1, MUC19, NELL1, NFKB1, NKX2-3, NOD2, ORMDL3, PTGER4, PTPN2,
PTPN22, SERPINE1, SLC11A1, SLC22A4, SLC22A5, STAT3, TLR4, TNF, TNFRSF1A, TNFRSF1B, TNFSF15, TPMT, VDR, ZNF365

Gene set: crohn's disease
An intestinal disease that involves inflammation located_in intestine. (Human Disease Ontology, DOID_8778)
